# SALL3 (spalt like transcription factor 3)

Organism: Homo sapiens
Source: ChEA3 tissue library, breast
Content: genes co-expressed with the factor in samples of this tissue

Co-expressed genes (300):
BARHL2, SLC16A1P1, C1QL2, SSUH2, RP11-430H12.2, RPSAP62, KCNJ9, RP11-15J10.8, SFTPB, OPALIN, RP11-566K19.5, CT476828.21, CT476828.5, OR2N1P, DSCAML1, SLCO1A2, KRT71, GOLGA6A, AC116050.1, KRTAP10-7, CICP18, KCNQ2, SPINK1, GOLGA8R, PGA3,
EIF4A3P1, IGKV2D-36, RP1-19N1.1, RP11-374I15.1, TRIM53BP, RP11-308D16.2, TRIM50, SLC7A14, RP11-726G1.1, EPX, WBP1LP6, CRP, FAM86B3P, ULK4, GOLGA6D, AC026150.6, NOS2P1, USP17L27, USP17L28, USP17L29, USP17L30, DNAH7, FERRY3, PGA4, CTD-3088G3.8,
NPAP1P3, MLIP, KIR3DX1, FP325317.1, TPK1, TNNT2, PHGDH, AC105339.1, ZNF554, RYR1, FOXN4, IL37, HECW1, RP11-126F18.2, RPSAP17, CEACAMP10, OR5A2, ZNF426, RP13-580B18.1, GJC1, OR52P2P, SPIRE2, ZNF454, OR1D5, CTD-2206N4.4,
ELOA2, OR9I2P, OR8I2, PTPN20, HIPK4, DNM1P32, NAALADL1, GRM1, CTC-431G16.3, RP11-286N22.8, GTF2IP7, NXPE1, NRBF2P4, CECR2, CCDC182, VWC2, IGKV1D-35, AC073333.1, SPN, CTD-2197M16.1, AL023875.1, RP13-34L8.7, OR2T2, OR5L1, IGHV3OR16-6,
AC012454.4, FAM197Y7, RP11-738O11.9, CCDC38, PDE6C, ZNF675, NELFA, LL22NC03-84E4.13, OTUD7A, POU6F2, PKHD1, IZUMO1, ZBTB25, LIN28B, CH17-333M13.1, GOLGA6L22, RP11-332P22.2, CCNYL2, STAB2, RP11-736I10.2, ZNF557, SPATA31D1, TMEM231, GLIPR1L2, RP11-645C24.4,
SHC4, PES1P1, KIRREL3, MTATP6P21, DUSP5P2, RADIL, SV2B, CTD-2007F2.1, DDX18P6, HTR1D, TRBV22-1, TTLL2, RP11-646E18.3, RP11-15B24.3, ZNF549, LMAN1L, OLA1P3, RP11-455G16.1, IGLV3-26, PSG8, RP11-241I20.1, SLC22A8, ARL5C, AQP12B, GFY,
RP5-1000K24.2, RP11-260N14.1, HTR3B, PKD1L2, RP11-467J12.2, HMGB3P19, SIGLEC18P, CLK4, TUBB2B, IGHVII-20-3, OR7E15P, MARK2P13, VENTX, RASEF, AC009500.2, RP11-2L13.1, AC012362.3, PGAM1P4, ANKRD31, RP11-347C12.8, OR7E1P, RP11-335E14.1, RP11-435I10.6, MTCO3P41, DNM1P49,
RP11-350G8.4, RP11-775L16.1, NIP7P1, RP11-431K24.2, AC114755.4, KRT84, RP11-451O13.1, OR4F1P, OR10A2, RABAC1, FKBP6, IFNNP, DNM1P34, CSPG4P5, OR2L3, RLBP1, RGP1, AC138647.1, PPP5D1P, PCNAP1, YWHABP1, SUB1P2, USP17L24, USP17L25, USP17L26,
AC009060.1, AL022344.2, DMBT1L1, ATP10B, FEN1P1, IFNWP15, RP5-965K10.3, SYPL2, RP11-810P12.1, ALG1L13P, ROCK1P1, KCNA5, FOXL2NB, RPL26P20, KLK2, RP11-655G22.2, ST13P5, RP11-680G24.1, HLA-DPA3, DNAH9, SERTAD4BP, RP11-57A19.4, CT476828.20, RP3-384D21.2, AC105342.1,
PANX3, WFDC13, AIPL1, RP11-12D5.4, AC013442.1, RP11-121C6.4, NPAP1, OR4N5, OR5D16, OR7E90P, UTS2R, ANKRD62, RP11-146P2.1, PSMD10P2, RPL22P19, UBTFL1, CHRND, DUXAP4, ITGB3BP, PPIAP19, HNRNPCL3, BANF2, REM1, SLC26A8, RPL26P34,
CUL1P1, CHCHD4P3, SNRPGP3, PATE4, ZNF256, DISP3, HERC2P4, CEACAMP11, RPL21P112, NPAS1, TCF21, MTCO3P35, PLA2G2C, DIPK1C, RP11-462H3.2, DACT2, ZNF677, OR4C12, MS4A2, AL023806.1, CSHL1, DPY19L2P2, SCRT2, DNAJA1P4, LRRTM4,
CYP11A1, OR4A8, LILRA2, CTB-134H23.3, GOLM2P1, CH17-8C20.4, AF111168.1, FAM90A27P, DUX4L7, ZNF670-ZNF695, MED28, SCP2D1, CYP4A26P, CDC27P3, OR8I1P, LRRTM3, UGT2A1, CHST6, RP11-353J17.3, AGBL4, RFPL4AP1, L2HGDH, DNMT3L, RAD51D, CYP4F24P
